TG(20:4(8Z,11Z,14Z,17Z)/22:0/20:5(5Z,8Z,11Z,14Z,17Z))
Homo sapiens, Harmonizome dataset HMDB Metabolites of Enzymes

Link: http://www.hmdb.ca/metabolites/HMDB55562
Set type: metabolite
Association: protein-metabolite associations by manual literature curation
Measurement: association by literature curation

Genes (34):
APOA1, APOA4, APOA5, APOB, APOC3, APOE, CD36, CEL, CES1, CETP, CPT1A, CPT1B, CPT2, DGAT1, DGAT2, LIPA, LIPC, LIPE, LIPF, LIPG, LPL, MGLL, MOGAT1, MOGAT2, MOGAT3,
MTTP, P4HB, PLB1, PNLIP, PNLIPRP1, PNLIPRP2, PNPLA3, PNPLA4, SLC27A1
